Cell type: Multipotent progenitor cell, Undefined
Species: Homo sapiens
Database: CellMarker 2.0
Papers: Single-cell analyses and machine learning define hematopoietic progenitor and HSC-like cells derived from human PSCs. Blood 2020 (PMID 32614947)
Tissue: Undefined
Condition: normal

Marker genes (10):
- CD180 (CD180 molecule): experiment (PMID 32614947)
- CD33 (CD33 molecule): experiment (PMID 32614947)
- CD34 (CD34 molecule): company (PMID ); experiment (PMID 32614947)
- CD38 (CD38 molecule): company (PMID )
- CD44 (CD44 molecule (IN blood group)): experiment (PMID 32614947)
- CD45RA: company (PMID )
- CD52 (CD52 molecule): experiment (PMID 32614947)
- IL2RG (interleukin 2 receptor subunit gamma): reported as CD132; experiment (PMID 32614947)
- IL3RA (interleukin 3 receptor subunit alpha): experiment (PMID 32614947)
- THY1 (Thy-1 cell surface antigen): reported as CD90; company (PMID )
